transferase activity, transferring phosphorus-containing groups
Caenorhabditis elegans, Gene Ontology annotations

Catalysis of the transfer of a phosphorus-containing group from one compound (donor) to another (acceptor).

Identifier: GO:0016772
Parent terms: is a transferase activity
Child terms with annotated genes: kinase activity (525); phosphotransferase activity, alcohol group as acceptor (488); phosphotransferase activity, carboxyl group as acceptor (2); phosphotransferase activity, nitrogenous group as acceptor (7); phosphotransferase activity, phosphate group as acceptor (20); diphosphotransferase activity (2); nucleotidyltransferase activity (83); phosphotransferase activity, for other substituted phosphate groups (19); phosphotransferase activity, paired acceptors (2)
Aspect: molecular function
Further genes annotated only to more specific terms: 620
Evidence codes: IEA electronic annotation

Genes annotated directly: enables, IEA (10):
T21C9.6 pigo-1 argk-1 F46H5.3 cdgs-1 W10C8.5 ZC434.8 F11G11.13 F32B5.1 K03H1.13
